Organism: Mus musculus
Source: miEAA, GO Annotations indirect mature

microRNAs (15):
- mmu-miR-546
- mmu-miR-129-1-3p
- mmu-miR-1896
- mmu-miR-1933-3p
- mmu-miR-706
- mmu-miR-1199-5p
- mmu-miR-709
- mmu-miR-7b-5p
- mmu-miR-298-5p
- mmu-miR-1946a
- mmu-miR-804
- mmu-miR-3074-2-3p
- mmu-miR-665-3p
- mmu-miR-687
- mmu-miR-129-2-3p

microRNA set: serine import into mitochondrion (GO:0140300)
